Curated Gene Ontology annotations of one organism
Evidence codes: ISS sequence or structural similarity; NAS non-traceable author statement

nucleosome (cellular component, GO:0000786)
- His4 (Histone H4): part of, NAS PMID:10791823; part of, ISS

nucleosome assembly (biological process, GO:0006334)
- His4: involved in, NAS PMID:10791823; involved in, ISS

DNA binding (molecular function, GO:0003677)
- His4: enables, NAS PMID:10791823; enables, ISS

Organism: Asellus aquaticus
